# SP2 (part 2 of 2)

Organism: Homo sapiens
Source: Harmonizome dataset ENCODE Transcription Factor Targets
Set type: transcription factor
Association: target gene-transcription factor associations by binding of transcription factor near transcription start site of gene
Measurement: transcription factor DNA-binding by ChIP-seq

Sp2 transcription factor. This gene encodes a member of the Sp subfamily of Sp/XKLF transcription factors. Sp family proteins are sequence-specific DNA-binding proteins characterized by an amino-terminal trans-activation domain and three carboxy-terminal zinc finger motifs. This protein contains the least conserved DNA-binding domain within the Sp subfamily of proteins, and its DNA sequence specificity differs from the other Sp proteins. It localizes primarily within subnuclear foci associated with the nuclear matrix, and can activate or in some cases repress expression from different promoters. [provided by RefSeq, Jul 2008] (NCBI Entrez Gene Database, 6668)

Genes, continued:
MVD, MVK, MXD1, MXD4, MYCBP, MYD88, MYG1, MYH10, MYH14, MYH9, MYLIP, MYO9B, MZF1, MZT1, NAA10, NAA20, NAA60, NAA80, NABP2, NACA, NACC1, NADK2, NAGPA, NAIF1, NANOS1,
NANS, NAP1L3, NAP1L6P, NAPA, NARF, NAT9, NAXD, NBN, NBPF1, NBR1, NBR2, NCAPD2, NCAPD3, NCAPG, NCBP1, NCBP2, NCBP3, NCDN, NCK1, NCKAP1L, NCOA2, NCSTN, NDUFA11, NDUFA2, NDUFA6,
NDUFA7, NDUFAB1, NDUFAF2, NDUFAF3, NDUFAF4, NDUFAF8, NDUFB11, NDUFB5, NDUFB7, NDUFS2, NDUFS8, NECAP2, NEDD1, NEDD4L, NEK4, NEK7, NEMP1, NET1, NEU1, NEURL2, NF2, NFATC2IP, NFATC4, NFE2L1, NFIA,
NFIL3, NFKBIB, NFKBID, NFKBIL1, NFYA, NFYB, NFYC, NGB, NGDN, NGRN, NID2, NIP7, NIPAL3, NKIRAS2, NLE1, NLK, NMNAT1, NMRAL1, NMT1, NOC3L, NOL10, NOL12, NOL6, NOL7, NOL9,
NOLC1, NOM1, NOMO1, NOMO2, NOMO3, NONO, NOP53, NOP58, NOVA1, NOXA1, NPAT, NPC2, NPHP4, NPTN, NR2C1, NR2C2, NR2F6, NR3C2, NR4A2, NRBP1, NRF1, NRM, NRXN2, NSDHL, NSMCE1,
NSMCE2, NSMCE4A, NT5DC2, NTAN1, NTHL1, NTRK3, NUAK2, NUBP1, NUBP2, NUCB1, NUCB2, NUCKS1, NUCLEOLIN, NUDC, NUDCD2, NUDT16, NUDT16L1, NUDT18, NUDT2, NUDT21, NUDT22, NUF2, NUFIP2, NUMB, NUP214,
NUP54, NUP88, NUP98, NUS1, NUSAP1, NXF1, NXPE3, NXT1, OARD1, OAT, OAZ1, ODF2, ODR4, OGDH, OGFOD1, OGG1, OIP5, OIP5-AS1, OLA1, OMA1, ONECUT2, OPA3, ORAI3, ORC2, ORC3,
ORC5, ORC6, ORMDL1, ORMDL2, OS9, OSBP, OSBPL2, OSBPL3, OSBPL7, OSBPL9, OST4, OTUB2, OTUD3, OTUD5, OTUD6B, OTULINL, OTX1, OXLD1, OXNAD1, OXSR1, P2RX4, P2RX6, P2RX6P, P4HB, PAAF1,
PABPC4, PABPN1, PACSIN2, PADI2, PAF1, PAFAH1B2, PAGR1, PAIP1, PAIP2B, PAK1IP1, PAK4, PAN2, PANK2, PAQR3, PARD6B, PARL, PARP3, PARP6, PARS2, PASK, PATZ1, PAX6, PAX6-AS1, PAXBP1, PBX1,
PBX3, PBX4, PBXIP1, PC, PCBP2, PCCB, PCDH10, PCDH17, PCF11, PCGF1, PCIF1, PCLAF, PCNA, PCNA-AS1, PCNP, PCNT, PCNX3, PCOTH, PCP4L1, PCSK4, PCSK7, PCTP, PCYOX1L, PCYT1A, PCYT2,
PDCD10, PDCD11, PDCD2, PDCL, PDE6D, PDHA1, PDIA3, PDIA4, PDIA6, PDK2, PDP2, PDPK1, PDS5A, PDSS2, PDXP, PDZD7, PEDS1, PEDS1-UBE2V1, PEF1, PEPD, PER1, PER2, PER3, PET100, PEX1,
PEX12, PEX16, PEX19, PEX6, PEX7, PFDN5, PFN4, PGAM5, PGAP2, PGAP3, PGBD1, PGBD2, PGBD4, PGD, PGK1, PGK2, PGP, PGRMC2, PHAX, PHB1, PHB2, PHETA1, PHF1, PHF12, PHF14,
PHF19, PHF20, PHF20L1, PHF5A, PHKG2, PHPT1, PHTF2, PI4K2A, PI4KA, PIBF1, PIERCE1, PIGA, PIGC, PIGF, PIGH, PIGM, PIGN, PIGO, PIGS, PIGT, PIGY, PIK3C3, PIK3IP1, PIK3R3, PILRB,
PIM1, PIMREG, PIN1, PIP4P1, PIP5KL1, PITRM1, PIWIL2, PJA2, PKIB, PKN3, PKNOX1, PKP4, PLA2G15, PLAG1, PLAGL2, PLBD2, PLCG1, PLCL1, PLD3, PLEKHA8, PLEKHG4, PLEKHH2, PLEKHH3, PLEKHJ1, PLEKHO2,
PLGRKT, PLIN3, PLPBP, PLPP6, PLS3, PLSCR1, PMF1, PMF1-BGLAP, PML, PMM1, PMS1, PMS2, PMS2P1, PMS2P2, PMS2P4, PMS2P5, PNKD, PNKP, PNN, PNP, PNPLA1, PNPLA4, PNPLA6, PNPLA8, PNPO,
PNRC1, PNRC2, PODNL1, PODXL2, POFUT1, POFUT2, POGZ, POLA1, POLD2, POLD4, POLDIP2, POLDIP3, POLL, POLM, POLQ, POLR1B, POLR1D, POLR1H, POLR2C, POLR2G, POLR2I, POLR2J, POLR2J2, POLR2J3, POLR2J4,
POLR3A, POLR3C, POLR3D, POLR3GL, POLR3K, POLRMT, POMK, POMT2, POP1, POP5, POU3F1, POU3F2, POU3F4, PPARD, PPFIA3, PPFIBP1, PPIA, PPIB, PPIF, PPIL1, PPIL2, PPM1B, PPM1D, PPM1F, PPM1K,
PPOX, PPP1R14B, PPP1R15B, PPP1R35, PPP1R3F, PPP1R7, PPP1R8, PPP2CB, PPP2R1A, PPP2R3C, PPP2R5A, PPP2R5D, PPP2R5E, PPP3CA, PPP3CA-DT, PPP4R3B, PPP6C, PPP6R1, PPP6R3, PPWD1, PQBP1, PRADC1, PRAF2, PRAME, PRC1,
PRCC, PRDM10, PRDM10-DT, PRDM7, PRDM9, PRDX1, PRDX5, PRICKLE4, PRKAB2, PRKACA, PRKCQ, PRKCZ, PRKD2, PRMT1, PRMT5, PROC, PRORP, PROSER3, PRPF18, PRPF38B, PRPF40A, PRPF40B, PRPF6, PRPF8, PRPSAP1,
PRR11, PRR12, PRR13, PRR14L, PRRT2, PRSS21, PRSS30P, PRXL2B, PSAT1, PSCA, PSENEN, PSKH1, PSMA2, PSMA3-AS1, PSMA5, PSMB1, PSMB10, PSMB3, PSMB7, PSMC3, PSMC3IP, PSMC5, PSMD1, PSMD11, PSMD5,
PSMD6, PSME2, PSME3IP1, PSMG1, PSMG3, PSPH, PTBP1, PTDSS2, PTK2B, PTMA, PTOV1, PTP4A1, PTP4A2, PTPN1, PTPN12, PTPN23, PTPN4, PTRH1, PTRHD1, PTTG1, PUF60, PUM1, PURA, PURB, PUS1,
PWWP2A, PXMP4, PYCR1, PYCR2, PYCR3, QARS, QPCTL, QRFP, QTGAL, R3HCC1, R3HDM1, RAB11A, RAB11B, RAB12, RAB1A, RAB26, RAB2B, RAB36, RAB39A, RAB3A, RAB40B, RAB40C, RAB4B, RAB4B-EGLN2, RAB5B,
RAB5C, RAB6A, RAB8A, RABGAP1, RABGEF1, RABGGTA, RABL3, RAD1, RAD51AP1, RAD51AP2, RAD54L, RAD9A, RALB, RALGPS1, RANBP1, RANBP9, RAP2A, RAP2B, RARS1, RARS2, RASSF7, RAVER1, RBBP4, RBBP7, RBFA,
RBIS, RBL2, RBM10, RBM14, RBM14-RBM4, RBM15, RBM17, RBM22, RBM25, RBM27, RBM39, RBM4, RBM42, RBM45, RBM48, RBM6, RBM8A, RBMX, RBMXL1, RBP5, RBX1, RCC2, RCCD1, RCHY1, RCL1,
RCN2, RCN3, RCOR1, RDH10, RECK, RECQL, RECQL4, RECQL5, REEP3, REEP6, RELCH, REPS1, REPS2, RER1, RERE, REX1BD, REXO4, RFC2, RFC5, RFFL, RFWD3, RFX1, RFX2, RFX3, RGL2,
RGP1, RGS2, RGS5, RGS9BP, RHEB, RHOF, RHOT2, RHPN1, RHPN1-AS1, RIC8A, RIDA, RIMOC1, RINT1, RIOK1, RIOK3, RITA1, RLN1, RLN2, RMI1, RMI2, RMND1, RMND5A, RND1, RNF103-CHMP3, RNF115,
RNF121, RNF13, RNF157, RNF166, RNF167, RNF168, RNF170, RNF181, RNF20, RNF214, RNF216, RNF216P1, RNF25, RNF26, RNF31, RNF34, RNF4, RNF41, RNF44, RNF5P1, RNF6, RNF7, RNFT2, RNU11, RNU12,
RNU6ATAC, RO60, ROCK1P1, ROGDI, RORA, RP2, RP9, RPA1, RPA2, RPAIN, RPE, RPF2, RPL10, RPL11, RPL13, RPL13A, RPL13AP5, RPL18, RPL18A, RPL26, RPL26L1, RPL27, RPL36, RPL36A, RPL36A-HNRNPH2,
RPL36AL, RPL37, RPL37A, RPL38, RPL41, RPL5, RPL7, RPL7L1, RPL8, RPLP0, RPLP1, RPN1, RPN2, RPP14, RPS11, RPS14, RPS15, RPS16, RPS17, RPS19, RPS19BP1, RPS2, RPS20, RPS27L, RPS28,
RPS3A, RPS4X, RPS6, RPS6KA5, RPS7, RPS8, RPS9, RPSA, RPUSD1, RPUSD2, RPUSD3, RRAGB, RRAGC, RRAS, RRBP1, RRM2, RRN3, RRN3P1, RRN3P2, RRP1, RRP36, RRP7A, RRP8, RRP9, RSAD1,
RSBN1, RSBN1L, RSF1, RSL1D1, RSPH1, RSPH14, RSPH3, RSPH4A, RSPRY1, RSRC2, RTEL1, RTEL1-TNFRSF6B, RTL10, RTN4, RTRAF, RTTN, RUBCN, RUFY2, RUMY1, RUMY2, RUMY4, RUVBL1, RUVBL2, RWDD4, S100PBP,
SAAL1, SACK1D, SALL1, SAMD10, SAMD11, SAMD4B, SAMM50, SAMTOR, SANBR, SAP130, SAP30, SAP30BP, SAP30L, SAR1A, SARNP, SARS2, SAXO6, SBDS, SBDSP1, SCAF1, SCAF8, SCAI, SCAMP2, SCAND2P, SCAND3,
SCARNA13, SCARNA16, SCARNA2, SCLY, SCML2, SCO1, SCUBE1, SCYL2, SCYL3, SDC2, SDF2, SDF2L1, SDHAF1, SDHAF2, SDHB, SDHD, SDR39U1, SDR42E1, SEC11A, SEC13, SEC14L1, SEC23B, SEC24C, SEC31A, SEC61G,
SECISBP2, SEL1L, SELENOF, SELENOI, SELENOO, SELENOS, SEM1, SEMA4C, SEMA4F, SEMA6C, SEPHS2, SEPT5-GP1BB, SEPTIN2, SEPTIN5, SEPTIN7P2, SERHL, SERINC1, SERPINI1, SERTAD1, SERTAD3, SETD1A, SETD3, SETD5, SETDB2, SF1,
SF3A2, SF3A3, SF3B2, SF3B4, SF3B5, SF3B6, SFPQ, SFXN3, SFXN5, SGF29, SGO2, SGSM2, SGTA, SH2B1, SH2D5, SH3BP5L, SH3GL1, SHARPIN, SHBG, SHC1, SHKBP1, SHMT1, SHOC2, SHPK, SHROOM4,
SIM1, SIN3A, SIRT1, SIRT2, SIRT6, SIVA1, SIX2, SIX5, SKA2, SKIC8, SKP2, SLBP, SLC11A2, SLC15A4, SLC19A1, SLC19A2, SLC1A5, SLC25A1, SLC25A11, SLC25A19, SLC25A24, SLC25A25, SLC25A28, SLC25A3, SLC25A33,
SLC25A36, SLC25A37, SLC25A38, SLC25A4, SLC25A42, SLC25A44, SLC25A6, SLC26A2, SLC26A6, SLC27A1, SLC2A10, SLC2A6, SLC2A8, SLC30A1, SLC30A6, SLC33A2, SLC35A1, SLC35A3, SLC35B1, SLC35B2, SLC35H1, SLC37A4, SLC38A10, SLC38A12, SLC38A7,
SLC39A1, SLC39A3, SLC39A9, SLC41A1, SLC43A2, SLC46A3, SLC48A1, SLC52A2, SLC9A1, SLC9A5, SLC9A8, SLF2, SLFN5, SLX1A, SLX1A-SULT1A3, SLX1B, SLX1B-SULT1A4, SLX4IP, SLX9, SMAD2, SMARCA2, SMARCC1, SMARCD1, SMARCD2, SMC6,
SMDT1, SMIM12, SMIM26, SMIM29, SMIM7, SMIM8, SMOC1, SMTN, SMYD4, SNAI3, SNAP29, SNAP47, SNAPC4, SNAPC5, SND1, SNHG10, SNHG11, SNHG20, SNHG29, SNHG6, SNHG7, SNHG9, SNORA13, SNORA17A, SNORA17B,
SNORA26, SNORA50C, SNORA57, SNORA6, SNORA64, SNORA70, SNORA71D, SNORA71E, SNORA78, SNORD104, SNORD35B, SNORD46, SNORD49A, SNORD49B, SNORD54, SNORD55, SNORD59A, SNORD60, SNORD61, SNORD68, SNRNP25, SNRNP40, SNRPA, SNRPC, SNRPD1,
SNRPD2, SNRPD3, SNRPE, SNX11, SNX14, SNX16, SNX17, SNX29, SNX3, SNX32, SNX5, SOCS2, SOCS5, SOCS7, SOD1, SON, SORT1, SP1, SP2, SP3, SP9, SPAG4, SPAG7, SPATA2, SPATA24,
SPATA2L, SPATC1L, SPC24, SPC25, SPCS2, SPDYC, SPEF2, SPHK2, SPOUT1, SPRING1, SPRYD3, SPRYD4, SPRYD7, SPSB3, SPTLC2, SPTY2D1, SQLE, SRBD1, SREBF2, SREK1, SRGAP1, SRGAP2B, SRM, SRP14, SRP19,
SRP54, SRP68, SRP9, SRPRA, SRRM1, SRRM3, SRSF6, SS18L2, SSBP1, SSBP2, SSBP3, SSR3, SSR4, SSR4P1, SSRP1, SSU72, SSX1, ST3GAL3, ST7L, STAG3, STAG3L1, STAG3L2, STAG3L3, STAG3L4, STAM2,
STAMBP, STARD3NL, STARD4, STARD5, STARD7, STAT1, STAT2, STAT3, STAU1, STIL, STIP1, STK11, STK11IP, STK17A, STK17B, STK36, STK40, STKLD1, STMP1, STOML1, STOML2, STPG1, STRA13, STRAP, STRBP,
STRIP2, STT3A, STT3B, STX10, STX16, STX16-NPEPL1, STX18, STX5, STX7, STXBP5, STXBP5L, STYX, SUCO, SUFU, SUGP2, SUGT1, SUGT1P3, SUMF1, SUN1, SUN2, SUOX, SUPT20H, SUPT6H, SURF1, SURF2,
SURF4, SUV39H1, SUZ12, SWSAP1, SYCE3, SYCP2, SYCP2L, SYDE2, SYF2, SYNGAP1, SYNGR4, SYPL1, SYS1, SYS1-DBNDD2, SYVN1, SZT2, TAB1, TACC3, TADA2B, TAF1, TAF12, TAF15, TAF1C, TAF3, TAF5L,
TAF6L, TAF7, TAF8, TAMM41, TANGO2, TAOK3, TARBP2, TARS1, TARS2, TAS1R1, TASOR, TATDN2, TAX1BP1, TBC1D10B, TBC1D12, TBC1D17, TBC1D22A, TBC1D22B, TBC1D31, TBCB, TBCCD1, TBCE, TBL3, TBP, TBPL1,
TBX18, TCAF1, TCERG1, TCF15, TCF3, TCP1, TCTN2, TCTN3, TDG, TDP1, TDRD12, TDRKH, TECPR1, TECPR2, TECR, TEDC1, TEDC2, TEKT3, TEKT4P2, TEN1, TEN1-CDK3, TENT5B, TEPSIN, TES, TESK2,
TEX22, TEX261, TFB1M, TFB2M, TFCP2, TFEB, TGFBR1, TGOLN2, TGS1, THAP1, THAP12, THAP2, THAP5, THAP6, THAP7, THAP7-AS1, THAP8, THAP9, THG1L, THOC1, THOC5, THOC6, THRAP3, THSD1P1, THUMPD3,
TIAM1, TICRR, TIGAR, TIGD3, TIGD4, TIGD5, TIGD7, TIMM10, TIMM17A, TIMM17B, TIMM44, TIMM50, TIMM8B, TIMMDC1, TINF2, TIPE1, TK1, TKFC, TLCD5, TLE3, TLE4, TLE6, TLN1, TLX2, TM2D1,
TM7SF2, TM9SF1, TMA7, TMBIM6, TMCC2, TMED1, TMED2, TMEM116, TMEM120A, TMEM127, TMEM129, TMEM132D, TMEM138, TMEM143, TMEM160, TMEM161A, TMEM161B, TMEM165, TMEM167A, TMEM168, TMEM170A, TMEM179B, TMEM184C, TMEM198B, TMEM201,
TMEM205, TMEM208, TMEM216, TMEM217, TMEM222, TMEM230, TMEM231, TMEM242, TMEM248, TMEM256, TMEM256-PLSCR3, TMEM259, TMEM260, TMEM267, TMEM38A, TMEM45A, TMEM50B, TMEM53, TMEM60, TMEM62, TMEM68, TMEM69, TMEM8B, TMEM9, TMEM91,
TMEM94, TMEM97, TMEM9B, TMTC4, TMUB2, TMX2, TMX2-CTNND1, TNKS, TNPO2, TNRC18, TNRC6B, TOB1, TOM1, TOM1L2, TOMM22, TOMM40, TOMM40L, TOMM5, TOMM6, TOMM70, TOP2A, TOP2B, TOP3B, TOR1AIP2, TOR1B,
TOR3A, TOX4, TP53I3, TP53TG1, TPCN1, TPD52L2, TPGS1, TPP2, TPR, TPRA1, TPRG1L, TPRKB, TPRN, TPTEP1, TPX2, TRAF2, TRAF6, TRAF7, TRAFD1, TRAIP, TRAM1, TRAPPC10, TRAPPC11, TRAPPC2B, TRAPPC6A,
TRAPPC6B, TRAPPC9, TRIB2, TRIM24, TRIM32, TRIM35, TRIM37, TRIM41, TRIM45, TRIM46, TRIM52, TRIM68, TRIM9, TRIP10, TRIP11, TRIP12, TRIQK, TRIR, TRMT1, TRMT10A, TRMT10C, TRMT112, TRMT2A, TRMT6, TRMT61B,
TRMU, TRNP1, TRNT1, TROAP, TRPT1, TRRAP, TRUB2, TSACC, TSC2, TSC22D4, TSFM, TSLIG1, TSLIG3C, TSNARE1, TSPAN15, TSPAN3, TSPAN31, TSPAN33, TSR1, TSR3, TSSC4, TSTD2, TTBK2, TTC13, TTC14,
TTC16, TTC21B, TTC23, TTC33, TTC41P, TTC5, TTC9C, TTF2, TTK, TTLL11, TTLL5, TTYH3, TUBA1B, TUBA1C, TUBB4B, TUBGCP4, TUBGCP6, TUFM, TUG1, TULP2, TULP3, TUSC2, TWF2, TWNK, TXLNA,
TXNDC16, TXNDC9, TXNL4B, TXNRD2, TYK2, TYSND1, TYW1, TYW1B, U2AF1, U2AF1L4, U2AF2, U2SURP, UACA, UBALD1, UBALD2, UBB, UBC, UBE2C, UBE2F, UBE2F-SCLY, UBE2I, UBE2J2, UBE2L3, UBE2M, UBE2Q1,
UBE2Q2P2, UBE2S, UBE2T, UBE2W, UBE2Z, UBE4B, UBFD1, UBIAD1, UBL5, UBP1, UBQLN4, UBR5, UBR7, UBXN6, UBXN8, UCHL5, UCP2, UFC1, UFD1, UGGT1, UGP2, UGT8, UHRF1, ULBP2, UMPS,
UNC45A, UNG, UPRT, UQCC3, UQCC5, UQCC6, UQCRC2, URB1, URB1-DT, URB2, URM1, UROD, USE1, USF2, USF3, USP1, USP14, USP15, USP16, USP20, USP22, USP36, USP4, USP42, USP49,
USP5, UTP11, UTP23, UTP6, UVRAG, UVSSA, UXT, VAMP1, VAT1, VBP1, VCF2, VCL, VCP, VEZT, VIRMA, VKORC1, VMA12, VMAC, VPS26B, VPS28, VPS33A, VPS35, VPS4A, VPS4B, VPS50,
VPS53, VRK1, VRK3, VTA1, VTRNA1-2, WARS1, WASF2, WASF3, WASH2P, WASHC2C, WASHC3, WASHC5, WBP1, WBP11, WBP1L, WBP2, WDCP, WDPCP, WDR18, WDR24, WDR25, WDR3, WDR36, WDR37, WDR45,
WDR53, WDR59, WDR5B, WDR6, WDR62, WDR7, WDR70, WDR73, WDR74, WDR75, WDR81, WDR89, WDTC1, WFS1, WHAMM, WIPI1, WWP2, XAB2, XBP1, XIST, XKR9, XPO1, XRCC3, XRCC4, XRCC6,
XRN1, XRN2, XRRA1, XTBD1, XYLB, YARS1, YBX1, YDJC, YIF1A, YJEFN3, YJU2, YJU2B, YKT6, YLPM1, YPEL1, YPEL2, YPEL3, YPEL5, YTHDF2, YWHAB, YWHAQ, YWHAZ, YY1, ZBED5, ZBED8L,
ZBTB11, ZBTB20, ZBTB3, ZBTB39, ZBTB43, ZBTB45, ZBTB48, ZBTB49, ZBTB5, ZBTB7A, ZBTB7B, ZBTB8B, ZC3H10, ZC3H6, ZC3H7A, ZC3HC1, ZCCHC14, ZCCHC17, ZCCHC4, ZCCHC9, ZCWPW1, ZDHHC12, ZDHHC13, ZDHHC18, ZDHHC24,
ZDHHC5, ZDHHC8, ZDHHC9, ZER1, ZFAND2A, ZFAND4, ZFC3H1, ZFP3, ZFP36L2, ZFP41, ZFP62, ZFP64, ZFP91, ZFP91-CNTF, ZFPM1, ZFR, ZFTRAF1, ZFYVE21, ZFYVE9, ZGPAT, ZIK1, ZKSCAN1, ZKSCAN3, ZKSCAN4, ZKSCAN5,
ZKSCAN8, ZMAT2, ZMAT4, ZMYM2, ZMYM5, ZMYND19, ZNF100, ZNF101, ZNF107, ZNF132, ZNF134, ZNF138, ZNF141, ZNF142, ZNF143, ZNF148, ZNF154, ZNF16, ZNF165, ZNF17, ZNF174, ZNF175, ZNF184, ZNF195, ZNF197,
ZNF202, ZNF211, ZNF212, ZNF213, ZNF219, ZNF22, ZNF22-AS1, ZNF23, ZNF250, ZNF251, ZNF252P, ZNF252P-AS1, ZNF253, ZNF263, ZNF264, ZNF267, ZNF268, ZNF271P, ZNF273, ZNF274, ZNF277, ZNF280A, ZNF280B, ZNF281, ZNF282,
ZNF3, ZNF322, ZNF324, ZNF324B, ZNF326, ZNF34, ZNF343, ZNF35, ZNF367, ZNF384, ZNF394, ZNF398, ZNF416, ZNF417, ZNF418, ZNF419, ZNF425, ZNF429, ZNF43, ZNF430, ZNF431, ZNF436, ZNF436-AS1, ZNF44, ZNF440,
ZNF441, ZNF442, ZNF443, ZNF444, ZNF445, ZNF446, ZNF449, ZNF460, ZNF473, ZNF486, ZNF490, ZNF493, ZNF496, ZNF497, ZNF501, ZNF502, ZNF506, ZNF517, ZNF519, ZNF524, ZNF530, ZNF543, ZNF547, ZNF548, ZNF552,
ZNF554, ZNF555, ZNF556, ZNF563, ZNF564, ZNF57, ZNF572, ZNF574, ZNF580, ZNF584, ZNF587, ZNF594, ZNF595, ZNF597, ZNF598, ZNF599, ZNF613, ZNF615, ZNF619, ZNF620, ZNF621, ZNF622, ZNF623, ZNF626, ZNF627,
ZNF628, ZNF629, ZNF630, ZNF646, ZNF649, ZNF653, ZNF655, ZNF660, ZNF662, ZNF668, ZNF669, ZNF671, ZNF672, ZNF678, ZNF680, ZNF681, ZNF682, ZNF687, ZNF689, ZNF69, ZNF691, ZNF695, ZNF696, ZNF7, ZNF70,
ZNF700, ZNF707, ZNF708, ZNF709, ZNF714, ZNF718, ZNF724, ZNF726, ZNF736, ZNF737, ZNF738, ZNF74, ZNF746, ZNF747, ZNF749, ZNF75A, ZNF767P, ZNF768, ZNF77, ZNF772, ZNF773, ZNF774, ZNF775, ZNF776, ZNF777,
ZNF783, ZNF784, ZNF787, ZNF788P, ZNF789, ZNF791, ZNF799, ZNF8, ZNF805, ZNF823, ZNF826P, ZNF837, ZNF85, ZNF876P, ZNF90, ZNF91, ZNF92, ZNF93, ZNRF2, ZRANB2, ZRANB3, ZSCAN12, ZSCAN16, ZSCAN2, ZSCAN20,
ZSCAN21, ZSCAN22, ZSCAN23, ZSCAN25, ZSCAN26, ZSCAN29, ZSCAN30, ZSCAN32, ZSCAN9, ZSWIM1, ZSWIM3, ZSWIM4, ZWINT

Link: http://www.ncbi.nlm.nih.gov/gene/6668
